Peromyscus slevini: curated Gene Ontology annotations
Source: UniProt-GOA
Evidence codes: ISS sequence or structural similarity

mitochondrial electron transport, NADH to ubiquinone (biological process, GO:0006120)
- MT-ND3 (NADH-ubiquinone oxidoreductase chain 3): involved in, ISS

mitochondrial inner membrane (cellular component, GO:0005743)
- MT-ND3: located in, ISS

NADH dehydrogenase (ubiquinone) activity (molecular function, GO:0008137)
- MT-ND3: enables, ISS
